Phenotype: embryonic/larval segmentation phenotype
Species: Drosophila melanogaster
Database: FlyBase phenotype annotations (phenotypic class, or the anatomical structure affected)
Description: A phenotype that is a disruption in the wild-type pattern of segments or parasegments of the embryo or larva.
Identifier: FBcv:0000698
Parent terms: is a phenotype
Child terms with annotated genes: pair rule phenotype (16); segment polarity phenotype (27); gap phenotype (4); terminal phenotype (18)
Aspect: phenotypic class

Genes whose perturbation gives this phenotype (18):
- Acsl (Acyl-CoA synthetase long-chain): Acsl<1> (recessive) PMID:21385576; Acsl<8> (maternal effect, recessive) PMID:21385576; Acsl<1> (maternal effect, recessive) PMID:21385576
- aqz (aaquetzalli): aqz<CB03335> PMID:29942698; aqz<3> PMID:29942698; aqz<5> PMID:29942698; 3 more
- bcd (bicoid): bcd<CRISPR> (embryonic stage) PMID:38167241
- cic (capicua): cic<4> (maternal effect) PMID:28278156
- en (engrailed): en<en1.-210bp> PMID:19675130; en<en1.-412bp> PMID:19675130
- fsd (fates-shifted): fsd<KG02393> (maternal effect, heat sensitive) PMID:21170036
- Hakai (hakai): Hakai<1> (germline clone) PMID:19682089
- hb (hunchback): hb<Δ.NRE.dlg1-anti> PMID:18463699; hb<Δ.NRE.dlg1> PMID:18463699; hb<Δ.NRE.Ace> PMID:18463699; 2 more
- hry (hairy): hry<26> PMID:21343912
- kni (knirps): kni<1> (dominant) PMID:21385576
- lost (lost): lost<1> (maternal effect) PMID:21752933
- prd (paired): prd<8> (embryonic stage) PMID:22347485
- rump (rumpelstiltskin): rump<1> (maternal effect) PMID:21752933
- Stat92E (Signal-transducer and activator of transcription protein at 92E): Stat92E<HJ> (embryonic stage) PMID:9032284; Stat92E<06346> (embryonic stage) PMID:9032284
- tor (torso): tor<rv66> (embryonic stage, maternal effect) PMID:28495958
- trk (trunk): trk<Δ> (larval stage) PMID:26508274
- tsl (torso-like): tsl<Δ> (embryonic stage, maternal effect) PMID:28495958
- tweek (tweek): tweek<2> PMID:27287809; tweek<1> PMID:27287809

Further genes annotated to more specific terms (53):
opa, wol, gl(1)170-20, arm, odd, fu, Hmgcr, Kr, ftz, Klp64D, gsb, Ostgamma, X-63-3, HDAC1, hh, dally, clos, Ras85D, rasp, sfl, wls, dlp, gl(2R)279-37, Sos, ftz-f1,
sau, arr, ptc, disp, ttv, slp1, dsh, 3R-196-22, lilli, sgl, gt, ksr, smo, por, exd, pan, pygo, Raf, X-97-26, run, wg, frc, Shc, gsb-n, gl(1)145-32,
lgs, eve, psq
